GO term: lipid transfer activity
Species: Macaca mulatta
Database: Gene Ontology annotations
Description: Removes a lipid from a membrane or a monolayer lipid particle, transports it through the aqueous phase while protected in a hydrophobic pocket, and brings it to an acceptor membrane or lipid particle. This results in intermembrane transfer of lipids.
Identifier: GO:0120013
Synonyms: intermembrane lipid transfer activity
Parent terms: is a transporter activity; is a lipid carrier activity
Child terms with annotated genes: phosphatidylinositol transfer activity (9); glycolipid transfer activity (3); phospholipid transfer activity (30); sterol transfer activity (31); sphingolipid transfer activity (10); diacylglyceride transfer activity (1); triglyceride transfer activity (1); lipid exchange activity (6)
Aspect: molecular function
Evidence codes: IBA biological aspect of ancestor; IEA electronic annotation

Genes annotated directly (2):
- BLTP3B (bridge-like lipid transfer protein family member 3B): enables, IBA; IEA
- CIDEB (cell death inducing DFFA like effector b): enables, IBA; IEA

Genes annotated directly: enables, IBA (4):
- TTPA (alpha tocopherol transfer protein)
- BLTP3A (bridge-like lipid transfer protein family member 3A)
- CIDEA (cell death inducing DFFA like effector a)
- CIDEC (cell death inducing DFFA like effector c)

Genes annotated directly: enables, IEA (6):
ATG2A, ATG2B, CPTP, GLTP, PDZD8, PLEKHA8

Further genes annotated to more specific terms (62):
ABCA1, ABCA3, ABCA7, ABCG1, ABCG5, ABCG8, APOA1, APOA2, APOA4, APOA5, APOB, APOE, ARV1, C2CD2L, CERT1, CETP, ESYT1, GRAMD1A, GRAMD1B, GRAMD1C, MTTP, NPC1, NPC2, OSBP, OSBPL10,
OSBPL11, OSBPL1A, OSBPL2, OSBPL3, OSBPL5, OSBPL6, OSBPL7, OSBPL8, OSBPL9, PHETA2, PITPNA, PITPNB, PITPNC1, PITPNM1, PITPNM2, PITPNM3, PLEKHA3, PLEKHJ1, PLTP, PRELID1, PRELID2, PRELID3A, PRELID3B, STAR, STARD3,
STARD3NL, STARD4, STARD5, STARD7, TIPE3, TMEM63B, TRIAP1, TSPO, VAT1, VPS13A, VPS13C, VPS13D
